GO term: pancreatic epsilon cell differentiation
Species: Mus musculus
Database: Gene Ontology annotations
Description: The process in which relatively unspecialized cells acquire specialized structural and functional features of a pancreatic epsilon cell. A pancreatic epsilon cell is a cell in the pancreas that secretes ghrelin.
Identifier: GO:0090104
Synonyms: pancreatic E cell differentiation
Parent terms: is a enteroendocrine cell differentiation; part of endocrine pancreas development
Aspect: biological process
Evidence codes: IMP mutant phenotype

Genes annotated directly (1):
- Rfx6 (regulatory factor X, 6): involved in, IMP PMID:20148032
